# PMC6549747 F2

Organism: Homo sapiens
Source: Enrichr library PFOCR Pathways 2023
Set type: genes read from a pathway figure of a published paper
Resource: https://pfocr.wikipathways.org/

Genes (13):
- JUN (Jun proto-oncogene, AP-1 transcription factor subunit)
- CDK4 (cyclin dependent kinase 4)
- CYP3A41A
- CYP3A5 (cytochrome P450 family 3 subfamily A member 5)
- CYP3A44
- CYP2D6 (cytochrome P450 family 2 subfamily D member 6 (gene/pseudogene))
- CDK6 (cyclin dependent kinase 6)
- MYC (MYC proto-oncogene, bHLH transcription factor)
- CYP3A16
- CYP3A11
- CYP3A4 (cytochrome P450 family 3 subfamily A member 4)
- CYP3A41B
- FUS (FUS DNA/RNA binding protein)

Study: PMC6549747
